Organism: Homo sapiens
Source: Enrichr library Rummagene kinases
Set type: gene sets mined from supplementary tables of open-access papers
Resource: https://rummagene.com/

Genes (28):
- CCND3 (cyclin D3)
- CD163 (CD163 molecule)
- CPM (carboxypeptidase M)
- CSGALNACT1 (chondroitin sulfate N-acetylgalactosaminyltransferase 1)
- DEPTOR (DEP domain containing MTOR interacting protein)
- ELMO1 (engulfment and cell motility 1)
- FAR2 (fatty acyl-CoA reductase 2)
- FKBP5 (FKBP prolyl isomerase 5)
- FMN1 (formin 1)
- GLIS3 (GLIS family zinc finger 3)
- GPR34 (G protein-coupled receptor 34)
- INSR (insulin receptor)
- IRAK3 (interleukin 1 receptor associated kinase 3)
- MAN1A1 (mannosidase alpha class 1A member 1)
- MERTK (MER proto-oncogene, tyrosine kinase)
- MPPED2 (metallophosphoesterase domain containing 2)
- MRC1 (mannose receptor C-type 1)
- NHSL1 (NHS like 1)
- OGFRL1 (opioid growth factor receptor like 1)
- PDE7B (phosphodiesterase 7B)
- PDGFC (platelet derived growth factor C)
- PDK4 (pyruvate dehydrogenase kinase 4)
- PIAS2 (protein inhibitor of activated STAT 2)
- SLC1A3 (solute carrier family 1 member 3)
- ST6GALNAC3 (ST6 N-acetylgalactosaminide alpha-2,6-sialyltransferase 3)
- TBXAS1 (thromboxane A synthase 1)
- TSC22D3 (TSC22 domain family member 3)
- ZBTB16 (zinc finger and BTB domain containing 16)

Gene set: PMC9528698-NIHMS1835045-supplement-Supp Table 45 19.xlsx-TTN control-Gene TTN
Study: PMC9528698
